Set: somatic stem cell division
Species: Homo sapiens
Database: Harmonizome dataset GO Biological Process Annotations 2015
Description: The self-renewing division of a somatic stem cell, a stem cell that can give rise to cell types of the body other than those of the germ-line. (Gene Ontology, GO_0048103)
Link: http://amigo.geneontology.org/amigo/term/GO:0048103
Set type: biological process

Genes (15):
ASPM, DCT, FGFR1, FGFR2, FZD7, HOXB4, KIT, LEF1, NOTCH1, NUMB, NUMBL, TGFB2, VANGL2, WNT7A, ZFP36L2
